Gene list: hsa-miR-4470
Species: Homo sapiens
Database: Harmonizome dataset TargetScan Predicted Nonconserved microRNA Targets
Link: http://www.targetscan.org/cgi-bin/targetscan/vert_70/targetscan.cgi?mirg=hsa-miR-4470
Set type: microRNA
Association: target gene-microRNA associations predicted using nonconserved miRNA seed sequences
Measurement: association by computational motif search

Genes (451):
MALL, HCCS, TARBP1, MORN2, CNMD, MAP9, NUP58, STEAP2, BTLA, LOC100289561, LTV1, LSM5, OSGIN2, APOBEC4, NCAPD2, KRTAP4-11, PGGT1B, BTBD8, MTHFD1, GOLGA8B, UAP1, TOR1B, FBXW2, BET1, TBC1D12,
MAGEA11, ASTN2, COMMD3-BMI1, NOXRED1, BMI1, SCN9A, NF1, VDR, PTGS1, CLEC2D, RERG, ZFP28, MTO1, PACRGL, ZNF501, NETO1, FPR3, CACNA2D3, ENOSF1, RWDD3, TRPM6, MEAK7, KRTAP3-2, MCPH1, FAM228A,
MKX, CAMSAP2, PRLR, TAGAP, EXOC2, RPL32, GATAD2A, CD46, ZFP14, NUP98, ABCG2, SLC6A15, ABCC9, RIMOC1, TUT7, RGL1, KCNE4, ADD3, RNF19A, GJB6, COQ10B, DCX, SYTL2, UGT3A2, RPAP2,
PRR27, EML1, EIF2S2, COL5A2, DERL2, CELF2, POLR1F, UCK2, TBXT, ASCC1, SSUH2, MRPL43, ZNF792, H1-0, MED14, SLC5A8, CRP, TBC1D5, BOLL, EYS, ALKBH3, PKP2, RRAS2, OSTF1, ZNF382,
ZCWPW2, SLN, CADM2, CHRNA4, KIT, SLC35D1, PAK5, DELE1, MRPL15, IFNW1, IL20RA, MAPT, PTEN, TRAPPC3, FARP1, CATSPERE, P2RX1, PIP, TDRD10, STRN4, CNRIP1, SF3B5, ARL6IP5, WWC1, SP140,
MPEG1, FBXL12, PCDHB9, TBC1D23, MTERF1, LIG3, SREBF2, DAP, GRM6, ZNF322, HACE1, MATN2, TUBB1, CAMK1D, AGMO, FTO, CCSER1, WDR33, GREM1, GOLIM4, TXNDC17, SMC4, PRKAR1A, CXCL12, GPSM1,
ATP2B3, SMC6, PXN, CYP20A1, CACNG1, AZI2, NFE2L1, GUCY1B1, RUNX1T1, ASCC3, TM2D3, SRRM1, ASAP1, PIGM, CAPN2, NCAN, MRPS23, URI1, HIPK1, ACAD11, ENTPD1, PLEKHM1, PAQR6, MS4A6A, ZNF506,
MRO, BCORL1, RPS6KA6, AIRIM, GATA4, OXTR, LRCH2, NUDT11, LRRN1, ZG16, PLEKHA3, MAP2K1, CPSF7, HDIP1, PER2, TYRP1, WIPF2, PAX3, S1PR3, SIRT5, GASK1A, LRRC49, DENND1B, MAGEB6, PTP4A1,
CDO1, PHKB, DHODH, ARHGAP5, ZFP64, ADM, IER3IP1, TBX22, CPED1, ZFX, ATP9B, TNFSF14, AP3S1, LRP2, ASB4, DDIAS, CREM, YY2, DKK3, TMPRSS11D, GANC, FGF23, UBE2D1, CCAR2, ARPP21,
PSMB7, TTYH2, ELOVL6, SKP1, DTX4, ZC3H12C, MYBPC1, PCBD2, DCAF12, ING1, TK2, NR1I2, PGAP4, FAM241A, CD47, MMP2, SUCNR1, IL22RA2, CCT8L2, RNF169, GFPT1, RTF1, TUBE1, CTH, NR1H4,
C11orf58, GTF2E2, LAMC1, DNALI1, SLC39A9, ZNF154, ATP6V1H, CAST, REG1A, SHOX, TMEM215, ITGA10, SEC16A, NSD3, DFFA, PROM2, LRRC15, ZNF292, PFN2, GALNT13, GLRX, SNAP91, RDH12, RERGL, ALDH5A1,
CORO2A, ZNF207, KCNJ16, TMEM236, COL4A1, HP1BP3, UBXN4, NDUFAF3, GPR155, LIMS3, LOC100287036, FXR1, ATP5PB, UNC13C, FAM174B, C2CD5, SREK1IP1, PHACTR3, NOTCH2, PDXK, FANCD2, B3GNT2, METTL23, AKIP1, CPB1,
AMIGO2, MCU, PRLHR, LIMS4, SPAG9, MARCHF7, CSF3, ZMAT1, IL18R1, MYL6, C18orf63, LINC01587, MTHFSD, TFB2M, IRF2BPL, CKAP2, ARL4A, CTAGE1, KLF11, TULP3, THUMPD3, HSPE1-MOB4, ZNF555, IL1A, SEC14L5,
ODAD1, IKBKB, GPR82, FAM133A, CCDC60, ZNF160, TKTL2, IL17RD, MOB4, CAPSL, MAGI2, EOMES, GOSR2, ADAT2, NGRN, ERV3-1, SLC38A1, PARP1, MYCN, DNAAF10, PSME4, TMEM87A, BCL10, PTCHD1, HEY2,
TMEM168, PPIA, BICRA, LRRC20, KAZALD1, IP6K2, SCRN3, CNTNAP1, UBXN7, PROSER2, MND1, SMC5, GOLGB1, GALNS, FAM171A1, PTPN11, NIBAN3, PLEKHG7, ACBD5, CYP11B1, RAP1GDS1, PMP2, COLGALT2, JPH3, HECW2,
ZNF737, IFNAR1, SDK1, ALG13, KMT2A, SRI, ZNF518B, CBFB, ITGA1, BRD4, SECISBP2L, SYPL1, PNP, PLPP3, FAM216B, DLX1, ENGASE, LINC02902, LIN28B, TMEM37, LAMC2, APLF, FYTTD1, TXNDC16, SAMD12,
SLC8B1, PPP2CB, RPN1, HAS3, SUPT20H, PDE3B, SORBS2, CFAP410, AFG2A, PRRG4, WLS, TRIM65, SPOCK3, MKI67, C5orf24, PYGO2, RMP64, DERL1, TFB1M, PPP1R13B, TKTL1, DUSP18, ZNF345, UNC45B, STK39,
ATM, PEG3, ZMYM4, SLC38A9, CLP1, MKNK2, IFRD1, FAM8A1, GJA9, SGPL1, PCTP, CAMK2D, RRAGB, KCNJ14, DDIT4L, ARNT, WTAP, NIBAN1, MICU1, VPS50, ZFP3, TARDBP, NPFF, COG8, PGAM5,
KLF10
